Gene list: MP_PANCREAS_CYST
Species: Mus musculus
Database: MSigDB 2026.2.Mm, Mammalian Phenotype Ontology
Description: presence of one or more abnormal fluid-filled sacs within the pancreas
Exact source: MP:0003336

Members (11):
- Arl3 (ADP-ribosylation factor-like 3)
- Ucp2 (uncoupling protein 2 (mitochondrial, proton carrier))
- Men1 (multiple endocrine neoplasia 1)
- Pkd2 (polycystin 2, transient receptor potential cation channel)
- Pkhd1 (polycystic kidney and hepatic disease 1)
- Mitf (melanogenesis associated transcription factor)
- Cys1 (cystin 1)
- Pkd1 (polycystin 1, transient receptor potential channel interacting)
- Bicc1 (BicC family RNA binding protein 1)
- Fga (fibrinogen alpha chain)
- Ift88 (intraflagellar transport 88)
